Gene list: positive regulation of stem cell proliferation (GO:2000648)
Species: Drosophila melanogaster
Database: FlyEnrichr library GO Biological Process 2018
Set type: genes annotated to a Gene Ontology biological process

Genes (16):
- aPKC (atypical protein kinase C)
- brm (brahma)
- bun (bunched)
- Dap160 (Dynamin associated protein 160)
- dpn (deadpan)
- E(spl)m3-HLH (Enhancer of split m3, helix-loop-helix)
- E(spl)mbeta-HLH (Enhancer of split mbeta, helix-loop-helix)
- E(spl)mgamma-HLH (Enhancer of split mgamma, helix-loop-helix)
- Fmr1 (Fragile X messenger ribonucleoprotein 1)
- klu (klumpfuss)
- lin-28 (lin-28)
- mtd (mustard)
- N (Notch)
- pros (prospero)
- wg (wingless)
- zld (zelda)
